Organism: Homo sapiens
Source: TFLink, small-scale evidence (part 3 of 4)

Targets, continued:
- ITGA5: chromatin immunoprecipitation assay, electrophoretic mobility shift assay, inferred by curator [GTRD, HTRI, ReMap, TRRUST]; PMID 29126285, 27924024, 18775869, 29087512, 22900683
- ITGAD: inferred by curator [TRRD_via_DoRothEA, TRRUST]; PMID 10722744, 29087512, 11752324
- ITGAL: chromatin immunoprecipitation assay, inferred by curator [GTRD, ReMap, TRED]; PMID 29126285, 27924024, 17202159
- ITGAM: chromatin immunoprecipitation assay, inferred by curator [GTRD, ReMap, TRED]; PMID 29126285, 27924024, 17202159
- ITGAV: chromatin immunoprecipitation assay, inferred by curator [GTRD, ReMap, TRED, TRRD_via_DoRothEA, TRRUST]; PMID 29126285, 12136940, 11752324, 23319049, 27924024, 17202159 and 1 more
- ITGAX: DNase I footprinting, chromatin immunoprecipitation assay, electrophoretic mobility shift assay, inferred by curator [GTRD, HTRI, ReMap, TRED, TRRUST]; PMID 29126285, 29087512, 7678251, 27924024, 17202159, 8649405 and 1 more
- ITGB1: chromatin immunoprecipitation assay, inferred by curator [GTRD, ReMap, TRED]; PMID 29126285, 27924024, 17202159
- ITGB2 (integrin subunit beta 2): chromatin immunoprecipitation assay, inferred by curator [GTRD, ReMap, TRRUST]; PMID 29087512, 29126285, 27924024, 8670251
- ITGB3: chromatin immunoprecipitation assay, inferred by curator [GTRD, ReMap, TRRUST]; PMID 27924024, 29087512, 29126285, 23319049
- IVL: chromatin immunoprecipitation assay, electrophoretic mobility shift assay, inferred by curator [GTRD, HTRI, ReMap, TRRD_via_DoRothEA, TRRUST]; PMID 29126285, 11752324, 9512462, 15191537, 27924024, 29087512 and 1 more
- JAK3: chromatin immunoprecipitation assay, inferred by curator [GTRD, ReMap, TRED]; PMID 29126285, 27924024, 17202159
- JUN (Jun proto-oncogene, AP-1 transcription factor subunit): chromatin immunoprecipitation assay, inferred by curator [FANTOM4_via_DoRothEA, GTRD, ORegAnno, PAZAR, ReMap, TRED]; PMID 29126285, 26578589, 3142689, 8007947, 20211142, 18971253 and 2 more
- JUND: chromatin immunoprecipitation assay, inferred by curator [GTRD, ReMap, TRED]; PMID 29126285, 27924024, 17202159
- JUP: chromatin immunoprecipitation assay, inferred by curator [GTRD, ReMap, TRED]; PMID 29126285, 27924024, 17202159
- KCNA5: chromatin immunoprecipitation assay, inferred by curator [GTRD, TRED]; PMID 27924024, 17202159
- KCNH2: chromatin immunoprecipitation assay, inferred by curator [GTRD, ReMap, TRRUST]; PMID 27924024, 29087512, 29126285, 17311278
- KCNH4: chromatin immunoprecipitation assay, inferred by curator [GTRD, ReMap, TRED]; PMID 29126285, 27924024, 17202159
- KCNH8: chromatin immunoprecipitation assay, inferred by curator [GTRD, ReMap, TRED]; PMID 29126285, 27924024, 17202159
- KCNMA1: chromatin immunoprecipitation assay, inferred by curator [GTRD, TRED]; PMID 27924024, 17202159
- KCNQ2: chromatin immunoprecipitation assay, inferred by curator [GTRD, TRRUST]; PMID 27924024, 29087512, 20926649
- KCNQ3: chromatin immunoprecipitation assay, inferred by curator [GTRD, TRRUST]; PMID 27924024, 29087512, 20926649
- KCTD11: chromatin immunoprecipitation assay, inferred by curator [GTRD, ReMap, TRRUST]; PMID 27924024, 29087512, 29126285, 20591193
- KDR: chromatin immunoprecipitation assay, electrophoretic mobility shift assay, inferred by curator [GTRD, HTRI, ReMap, TRRUST]; PMID 29126285, 16678129, 29087512, 27924024, 16574784, 22900683
- KIF2A: chromatin immunoprecipitation assay, inferred by curator [GTRD, ReMap, TRED]; PMID 29126285, 27924024, 17202159
- KIF2C: chromatin immunoprecipitation assay, inferred by curator [GTRD, ReMap, TFactS_via_DoRothea, TRRUST]; PMID 29126285, 22761861, 18440323, 27924024, 29087512
- KISS1: chromatin immunoprecipitation assay, inferred by curator [GTRD, TRRUST]; PMID 27924024, 16260418, 29087512, 16964286
- KIT: DNase I footprinting, chromatin immunoprecipitation assay, electrophoretic mobility shift assay, inferred by curator [GTRD, HTRI, ReMap, TRED, TRRUST]; PMID 29126285, 9834219, 27924024, 17202159, 29087512, 22900683
- KLF4: chromatin immunoprecipitation assay, inferred by curator [FANTOM4_via_DoRothEA, GTRD]; PMID 15051827, 20211142, 27924024, 17085651
- KLF5 (KLF transcription factor 5): chromatin immunoprecipitation assay, inferred by curator [FANTOM4_via_DoRothEA, GTRD]; PMID 15087132, 27924024, 20211142
- KLF8: chromatin immunoprecipitation assay, inferred by curator [GTRD, HTRI, TRRUST]; PMID 27924024, 22900683, 29087512, 18353772
- KLK3: chromatin immunoprecipitation assay, electrophoretic mobility shift assay, inferred by curator [GTRD, HTRI, TRRUST]; PMID 22900683, 29087512, 27924024, 15708372
- KLKB1: chromatin immunoprecipitation assay, inferred by curator [GTRD, TRRUST]; PMID 29087512, 27924024, 15708372
- KRT14: inferred by curator [TRRUST]; PMID 29087512, 22911849
- KRT16: chromatin immunoprecipitation assay, inferred by curator [GTRD, TRED, TRRUST]; PMID 17202159, 29087512, 27924024, 12954631
- KRT17: chromatin immunoprecipitation assay, inferred by curator [GTRD, TRED]; PMID 27924024, 17202159
- KRT18 (keratin 18): chromatin immunoprecipitation assay, electrophoretic mobility shift assay, inferred by curator [GTRD, HTRI, ReMap, TRED, TRRUST]; PMID 29126285, 7537848, 29087512, 27924024, 17202159, 10094831 and 1 more
- KRT19: chromatin immunoprecipitation assay, inferred by curator [GTRD, ReMap, TRED, TRRD_via_DoRothEA, TRRUST]; PMID 29126285, 11752324, 27924024, 17202159, 29087512, 10859317
- KRT5: chromatin immunoprecipitation assay, inferred by curator [GTRD, ReMap, TRED, TRRUST]; PMID 29126285, 12024040, 27924024, 17202159, 29087512
- LAMA1: chromatin immunoprecipitation assay, inferred by curator [GTRD, ReMap, TRRUST]; PMID 17141338, 29087512, 29126285, 27924024
- LCAT: chromatin immunoprecipitation assay, electrophoretic mobility shift assay, inferred by curator [GTRD, HTRI, ReMap, TRED, TRRUST]; PMID 29126285, 27924024, 9610763, 17202159, 29087512, 22900683
- LDHA: chromatin immunoprecipitation assay, inferred by curator [GTRD, ReMap, TRED, TRRUST]; PMID 29126285, 9723176, 27924024, 17202159, 29087512
- LDHB (lactate dehydrogenase B): chromatin immunoprecipitation assay, inferred by curator [GTRD, TRED]; PMID 27924024, 17202159
- LDHC: chromatin immunoprecipitation assay, inferred by curator [GTRD, ReMap, TRRUST]; PMID 18930904, 29087512, 29126285, 27924024
- LDLR (low density lipoprotein receptor): chromatin immunoprecipitation assay, electrophoretic mobility shift assay, inferred by curator [GTRD, HTRI, ReMap, TRRD_via_DoRothEA, TRRUST]; PMID 29126285, 11752324, 11792717, 16303770, 27924024, 29087512 and 1 more
- LEF1: chromatin immunoprecipitation assay, inferred by curator [GTRD, ReMap, TRED]; PMID 29126285, 27924024, 17202159
- LEP: chromatin immunoprecipitation assay, inferred by curator [GTRD, ORegAnno, PAZAR, TRRUST]; PMID 26578589, 18559540, 18971253, 27924024, 29087512
- LHCGR: chromatin immunoprecipitation assay, electrophoretic mobility shift assay, inferred by curator [GTRD, HTRI, TRED, TRRD_via_DoRothEA]; PMID 11752324, 8756564, 27924024, 17202159, 22900683
- LIPE: chromatin immunoprecipitation assay, inferred by curator [GTRD, TRED]; PMID 27924024, 17202159
- LMO4: chromatin immunoprecipitation assay, inferred by curator [GTRD, ReMap, TRRUST]; PMID 23291272, 29087512, 29126285, 27924024
- LORICRIN: inferred by curator [TRRUST]; PMID 12200429, 29087512
- LOX (lysyl oxidase): chromatin immunoprecipitation assay, inferred by curator [GTRD, ReMap, TRED]; PMID 29126285, 27924024, 17202159
- LOXL4: chromatin immunoprecipitation assay, inferred by curator [GTRD, ReMap, TRRUST]; PMID 29087512, 29126285, 27924024, 18949373
- LPL: chromatin immunoprecipitation assay, inferred by curator [GTRD, TRRUST]; PMID 29087512, 9788252, 27924024, 18793716
- LRP5: chromatin immunoprecipitation assay, inferred by curator [GTRD, HTRI, TRRUST]; PMID 20141633, 22900683, 29087512, 27924024
- LRP8: chromatin immunoprecipitation assay, inferred by curator [GTRD, ReMap, TRED]; PMID 29126285, 27924024, 17202159
- LSP1: chromatin immunoprecipitation assay, inferred by curator [GTRD, ReMap, TRRUST]; PMID 9257843, 29087512, 29126285, 27924024
- LTBP4: chromatin immunoprecipitation assay, inferred by curator [GTRD, ReMap, TRRUST]; PMID 23741501, 29087512, 29126285, 27924024
- LTC4S: chromatin immunoprecipitation assay, electrophoretic mobility shift assay, inferred by curator [GTRD, HTRI, ORegAnno, ReMap, TRED, TRRD_via_DoRothEA, TRRUST]; PMID 10919991, 29126285, 11752324, 26578589, 10722737, 27924024 and 3 more
- LTF (lactotransferrin): chromatin immunoprecipitation assay, inferred by curator [GTRD, TRED, TRRUST]; PMID 17202159, 10845904, 29087512, 27924024
- LYZ: chromatin immunoprecipitation assay, inferred by curator [GTRD, ReMap, TRRUST]; PMID 15504356, 29087512, 29126285, 27924024
- MACROD1: chromatin immunoprecipitation assay, inferred by curator [GTRD, ORegAnno, ReMap, TRRUST]; PMID 29126285, 18206366, 26578589, 27924024, 15691879, 29087512
- MADCAM1 (mucosal vascular addressin cell adhesion molecule 1): chromatin immunoprecipitation assay, inferred by curator [GTRD, ReMap, TRED]; PMID 29126285, 27924024, 17202159
- MAOB: chromatin immunoprecipitation assay, electrophoretic mobility shift assay, inferred by curator [GTRD, HTRI, ReMap, TRRUST]; PMID 29126285, 20980443, 11259630, 27924024, 29087512, 22900683
- MAPK3 (mitogen-activated protein kinase 3): chromatin immunoprecipitation assay, inferred by curator [FANTOM4_via_DoRothEA, GTRD, ReMap]; PMID 16050810, 29126285, 27924024, 20211142
- MAT2A: chromatin immunoprecipitation assay, inferred by curator [GTRD, ReMap, TRED, TRRD_via_DoRothEA, TRRUST]; PMID 11124935, 29126285, 11752324, 27924024, 17202159, 29087512 and 1 more
- MAT2B: chromatin immunoprecipitation assay, inferred by curator [GTRD, ReMap, TRED, TRRUST]; PMID 29126285, 11337507, 27924024, 17202159, 29087512
- MAZ: chromatin immunoprecipitation assay, inferred by curator [FANTOM4_via_DoRothEA, GTRD, ReMap]; PMID 29126285, 27924024, 11395515, 20211142
- MCAM: chromatin immunoprecipitation assay, inferred by curator [GTRD, ReMap, TRED]; PMID 29126285, 27924024, 17202159
- MCTS1: chromatin immunoprecipitation assay, inferred by curator [GTRD, TRED, TRRUST]; PMID 12938157, 17202159, 29087512, 27924024
- MDM2: chromatin immunoprecipitation assay, inferred by curator [GTRD, ReMap, TRRUST]; PMID 17214373, 29126285, 18026875, 17634539, 27924024, 29087512 and 2 more
- ME1: chromatin immunoprecipitation assay, inferred by curator [GTRD, ReMap, TRRUST]; PMID 9872397, 29087512, 29126285, 27924024
- MEOX2: chromatin immunoprecipitation assay, inferred by curator [GTRD, ORegAnno]; PMID 7623821, 26578589, 27924024
- MET: chromatin immunoprecipitation assay, inferred by curator [GTRD, ReMap, TRED, TRRD_via_DoRothEA, TRRUST]; PMID 11910354, 29126285, 11752324, 27924024, 17202159, 29087512 and 1 more
- MGMT: chromatin immunoprecipitation assay, inferred by curator [GTRD, ReMap, TRRUST]; PMID 29126285, 29087512, 22675172, 27924024
- MICA: inferred by curator [TRRUST]; PMID 29087512, 19139882
- MICB: chromatin immunoprecipitation assay, inferred by curator [GTRD, TRRUST]; PMID 27924024, 23527639, 29087512, 19139882
- MIF: chromatin immunoprecipitation assay, electrophoretic mobility shift assay, inferred by curator [GTRD, HTRI, ReMap, TRRUST]; PMID 29126285, 18034423, 27924024, 21087445, 29087512, 22900683
- MIP: chromatin immunoprecipitation assay, inferred by curator [GTRD, ORegAnno, PAZAR, TRED]; PMID 17202159, 18971253, 27924024, 26578589
- MME: chromatin immunoprecipitation assay, inferred by curator [GTRD, TRED, TRRD_via_DoRothEA, TRRUST]; PMID 11752324, 27924024, 17202159, 29087512, 14510963
- MMP11: chromatin immunoprecipitation assay, inferred by curator [GTRD, ReMap, TRRUST]; PMID 29087512, 29126285, 27924024, 22227581
- MMP12: inferred by curator [TRED]; PMID 17202159
- MMP14: chromatin immunoprecipitation assay, inferred by curator [GTRD, ReMap, TRED, TRRUST]; PMID 29126285, 10721699, 15592504, 27924024, 17534446, 17202159 and 1 more
- MMP2 (matrix metallopeptidase 2): chromatin immunoprecipitation assay, electrophoretic mobility shift assay, inferred by curator [GTRD, HTRI, IntAct_via_DoRothEA, TRED, TRRUST]; PMID 15317818, 22900683, 20969766, 24234451, 19061309, 10506168 and 6 more
- MMP28: chromatin immunoprecipitation assay, inferred by curator [GTRD, ReMap, TRED, TRRUST]; PMID 11574168, 29126285, 27924024, 17202159, 29087512
- MMP9 (matrix metallopeptidase 9): chromatin immunoprecipitation assay, inferred by curator [GTRD, ORegAnno, ReMap, TRED, TRRD_via_DoRothEA, TRRUST]; PMID 24755270, 29126285, 18357389, 7860222, 11752324, 26578589 and 6 more
- MMRN1: inferred by curator [TRRUST]; PMID 29087512, 15631312
- MNDA: chromatin immunoprecipitation assay, inferred by curator [GTRD, ReMap, TRED, TRRUST]; PMID 29126285, 27924024, 17202159, 29087512, 8809111
- MPG: chromatin immunoprecipitation assay, inferred by curator [GTRD, TRED, TRRUST]; PMID 17202159, 10563836, 29087512, 27924024
- MPO (myeloperoxidase): chromatin immunoprecipitation assay, electrophoretic mobility shift assay, inferred by curator [GTRD, HTRI, TRRUST]; PMID 8662930, 12057865, 27924024, 17521322, 29087512, 22900683
- MT2A: chromatin immunoprecipitation assay, inferred by curator [GTRD, ReMap, TRRUST]; PMID 29087512, 29126285, 27924024, 11409902
- MTA1: chromatin immunoprecipitation assay, inferred by curator [GTRD, ReMap, TRRUST]; PMID 21555589, 29087512, 29126285, 27924024
- MUC2: inferred by curator [HTRI, PAZAR, TRED, TRRD_via_DoRothEA, TRRUST]; PMID 11752324, 9224654, 12077147, 29087512, 18971253, 17202159 and 2 more
- MUC4 (mucin 4, cell surface associated): chromatin immunoprecipitation assay, inferred by curator [GTRD, TRED, TRRUST]; PMID 17202159, 29087512, 11418607, 27924024
- MUC5AC: inferred by curator [TRED, TRRUST]; PMID 17202159, 29087512, 12077147
- MUC6: chromatin immunoprecipitation assay, inferred by curator [GTRD, TRRUST]; PMID 27924024, 29087512, 15979574
- MXI1: chromatin immunoprecipitation assay, inferred by curator [FANTOM4_via_DoRothEA, GTRD, ReMap]; PMID 10497252, 29126285, 27924024, 20211142
- MYB: chromatin immunoprecipitation assay, electrophoretic mobility shift assay, inferred by curator [GTRD, HTRI, ReMap]; PMID 29126285, 27924024, 7559553, 22900683
- MYBL1: chromatin immunoprecipitation assay, inferred by curator [GTRD, TRED, TRRUST]; PMID 10951586, 17202159, 29087512, 27924024
- MYBL2: chromatin immunoprecipitation assay, inferred by curator [GTRD, ReMap, TRED, TRRUST]; PMID 29126285, 14613485, 15922873, 27924024, 17202159, 29087512
- MYC: chromatin immunoprecipitation assay, inferred by curator [FANTOM4_via_DoRothEA, GTRD, ReMap, TRED, TRRUST]; PMID 29126285, 12783888, 2057364, 7753559, 1827033, 8649373 and 8 more
- MYCN: chromatin immunoprecipitation assay, inferred by curator [GTRD, ReMap, TRRUST]; PMID 14567977, 29126285, 27924024, 21123453, 29087512, 22815527
- NAB2: chromatin immunoprecipitation assay, electrophoretic mobility shift assay, inferred by curator [GTRD, HTRI, ReMap]; PMID 27924024, 22900683, 29126285, 16260776
- NANOS1: chromatin immunoprecipitation assay, inferred by curator [GTRD, ReMap, TRRUST]; PMID 29087512, 29126285, 27924024, 12237165
- NANOS3: chromatin immunoprecipitation assay, inferred by curator [GTRD, ReMap, TRRUST]; PMID 29126285, 18624763, 15722551, 10713142, 12270858, 27924024 and 1 more
- NDUFS8 (NADH:ubiquinone oxidoreductase core subunit S8): chromatin immunoprecipitation assay, electrophoretic mobility shift assay, inferred by curator [GTRD, HTRI, ReMap]; PMID 29126285, 27924024, 11955626, 22900683
- NDUFV1: chromatin immunoprecipitation assay, inferred by curator [GTRD, ReMap, TRRUST]; PMID 17786189, 29087512, 29126285, 27924024
- NDUFV2: chromatin immunoprecipitation assay, inferred by curator [GTRD, ReMap, TRRUST]; PMID 17786189, 29087512, 29126285, 27924024
- NF1: chromatin immunoprecipitation assay, inferred by curator [GTRD, ReMap, TRRUST]; PMID 14647436, 29126285, 10435592, 27924024, 29087512
- NFKB1: chromatin immunoprecipitation assay, inferred by curator [GTRD, ReMap, TRRUST]; PMID 9151857, 29126285, 20538607, 27924024, 29087512
- NFKB2: chromatin immunoprecipitation assay, inferred by curator [GTRD, ReMap, TRED, TRRUST]; PMID 29126285, 27924024, 7541912, 17202159, 29087512
- NKX2-1: chromatin immunoprecipitation assay, electrophoretic mobility shift assay, inferred by curator [GTRD, HTRI, TRRUST]; PMID 10684967, 23995788, 27924024, 29087512, 22900683
- NOL3 (nucleolar protein 3): chromatin immunoprecipitation assay, inferred by curator [GTRD, ReMap, TRED]; PMID 29126285, 27924024, 17202159
- NOL7: chromatin immunoprecipitation assay, inferred by curator [GTRD, HTRI, ReMap, TRRUST]; PMID 29126285, 27924024, 20206243, 29087512, 22900683
- NOS1: chromatin immunoprecipitation assay, inferred by curator [GTRD, TRRUST]; PMID 29087512, 27924024, 12237165
- NOS3 (nitric oxide synthase 3): chromatin immunoprecipitation assay, inferred by curator [GTRD, HTRI, TRRD_via_DoRothEA, TRRUST]; PMID 18624763, 11752324, 12759366, 15722551, 10713142, 12270858 and 3 more
- NOX4: chromatin immunoprecipitation assay, electrophoretic mobility shift assay, inferred by curator [GTRD, HTRI]; PMID 21235713, 27924024, 22900683
- NOX5: chromatin immunoprecipitation assay, inferred by curator [GTRD, IntAct_via_DoRothEA]; PMID 24234451, 27924024, 22348975
- NPY: chromatin immunoprecipitation assay, inferred by curator [GTRD, ORegAnno, PAZAR, TRED, TRRUST]; PMID 26578589, 2376581, 18971253, 27924024, 17202159, 29087512
- NQO2: chromatin immunoprecipitation assay, electrophoretic mobility shift assay, inferred by curator [GTRD, HTRI, ReMap, TRED, TRRUST]; PMID 29126285, 15451063, 27924024, 17202159, 29087512, 22900683 and 1 more
- NR3C1: chromatin immunoprecipitation assay, inferred by curator [FANTOM4_via_DoRothEA, GTRD, ReMap, TFactS_via_DoRothea, TRED]; PMID 29126285, 12039077, 20211142, 22761861, 27924024, 17202159 and 1 more
- NR3C2: chromatin immunoprecipitation assay, inferred by curator [GTRD, TRED]; PMID 27924024, 17202159
- NR4A1: chromatin immunoprecipitation assay, inferred by curator [GTRD, ReMap, TRRUST]; PMID 27924024, 29087512, 29126285, 8961265
- NR5A1: chromatin immunoprecipitation assay, inferred by curator [GTRD, TRRUST]; PMID 29087512, 27924024, 9013759
- NRGN: chromatin immunoprecipitation assay, inferred by curator [GTRD, ReMap, TRED]; PMID 29126285, 27924024, 17202159
- NT5E (5'-nucleotidase ecto): chromatin immunoprecipitation assay, inferred by curator [GTRD, ReMap, TRRUST]; PMID 29087512, 29126285, 27924024, 10428853
- NUP210: chromatin immunoprecipitation assay, inferred by curator [GTRD, ReMap, TRED]; PMID 29126285, 27924024, 17202159
- OAT: chromatin immunoprecipitation assay, inferred by curator [GTRD, ReMap, TRRUST]; PMID 29126285, 29087512, 2373169, 27924024
- ODC1: chromatin immunoprecipitation assay, inferred by curator [GTRD, ReMap, TRED, TRRUST]; PMID 29126285, 8132514, 10448078, 27924024, 17202159, 29087512
- OPRM1 (opioid receptor mu 1): chromatin immunoprecipitation assay, electrophoretic mobility shift assay, inferred by curator [GTRD, HTRI, TFactS_via_DoRothea, TRED, TRRUST]; PMID 22761861, 19765550, 27924024, 11675004, 17202159, 29087512 and 2 more
- OXTR: chromatin immunoprecipitation assay, inferred by curator [GTRD, ReMap, TRED, TRRUST]; PMID 29126285, 27924024, 22030357, 17202159, 29087512
- P2RX4 (purinergic receptor P2X 4): chromatin immunoprecipitation assay, inferred by curator [GTRD, ReMap, TRRUST]; PMID 27924024, 29087512, 29126285, 11299224
- P4HA1: chromatin immunoprecipitation assay, inferred by curator [GTRD, ReMap, TRRUST]; PMID 21829524, 29087512, 29126285, 27924024
- PADI1: chromatin immunoprecipitation assay, inferred by curator [GTRD, HTRI, TRRUST]; PMID 17851584, 22900683, 29087512, 27924024
- PADI3: chromatin immunoprecipitation assay, electrophoretic mobility shift assay, inferred by curator [GTRD, HTRI, ReMap, TRRUST]; PMID 16671893, 29126285, 27924024, 29087512, 22900683
- PAEP: chromatin immunoprecipitation assay, electrophoretic mobility shift assay, inferred by curator [GTRD, HTRI]; PMID 27924024, 11369448, 22900683
- PAFAH1B1: chromatin immunoprecipitation assay, inferred by curator [GTRD, ReMap, TRED]; PMID 29126285, 27924024, 17202159
- PAGR1: chromatin immunoprecipitation assay, inferred by curator [GTRD, ReMap, TRED]; PMID 29126285, 27924024, 17202159
- PAX6: chromatin immunoprecipitation assay, inferred by curator [GTRD, ReMap, TRRD_via_DoRothEA, TRRUST]; PMID 29126285, 11752324, 11574690, 27924024, 29087512
- PCK1: chromatin immunoprecipitation assay, inferred by curator [GTRD, ReMap, TFactS_via_DoRothea, TRED, TRRUST]; PMID 29126285, 14744869, 22761861, 27924024, 17202159, 29087512
- PCSK6: chromatin immunoprecipitation assay, inferred by curator [GTRD, TRED]; PMID 27924024, 17202159
- PDE6A (phosphodiesterase 6A): inferred by curator [TRED, TRRUST]; PMID 17202159, 29087512, 9770645
- PDE6B: chromatin immunoprecipitation assay, inferred by curator [GTRD, TRRUST]; PMID 11438531, 29087512, 27924024
- PDGFA: chromatin immunoprecipitation assay, electrophoretic mobility shift assay, inferred by curator [GTRD, HTRI]; PMID 7499234, 27924024, 22900683
- PDGFB: chromatin immunoprecipitation assay, inferred by curator [GTRD, ReMap, TRED, TRRUST]; PMID 22415074, 29126285, 27924024, 17202159, 29087512
- PDGFC: chromatin immunoprecipitation assay, inferred by curator [GTRD, ReMap, TRED, TRRUST]; PMID 15247255, 29126285, 27924024, 17202159, 29087512
- PDHA1: chromatin immunoprecipitation assay, inferred by curator [GTRD, ReMap, TRED, TRRUST]; PMID 29126285, 27924024, 17202159, 29087512, 8476854
- PDIA2: chromatin immunoprecipitation assay, inferred by curator [GTRD, TRRUST]; PMID 8503862, 29087512, 27924024
- PDX1: chromatin immunoprecipitation assay, inferred by curator [GTRD, ReMap, TFactS_via_DoRothea]; PMID 22761861, 11278466, 29126285, 27924024
- PELO: chromatin immunoprecipitation assay, inferred by curator [GTRD, ReMap, TRRUST]; PMID 27924024, 29087512, 29126285, 17669516
- PGC: inferred by curator [TRED]; PMID 17202159
- PGLYRP2: chromatin immunoprecipitation assay, inferred by curator [GTRD, ReMap, TRRUST]; PMID 29087512, 29126285, 27924024, 16714290
- PGR: DNase I footprinting, chromatin immunoprecipitation assay, electrophoretic mobility shift assay, inferred by curator [GTRD, HTRI, TRED, TRRUST]; PMID 10894148, 27924024, 17202159, 29087512, 22900683
- PHGDH: chromatin immunoprecipitation assay, inferred by curator [GTRD, ReMap, TRRUST]; PMID 29126285, 29087512, 18378410, 27924024
- PLAA: chromatin immunoprecipitation assay, inferred by curator [GTRD, ReMap, TRRUST]; PMID 29087512, 29126285, 27924024, 18291623
- PLAC1: chromatin immunoprecipitation assay, inferred by curator [GTRD, ReMap, TRRUST]; PMID 27924024, 29087512, 29126285, 19652226
- PLAT (plasminogen activator, tissue type): chromatin immunoprecipitation assay, electrophoretic mobility shift assay, inferred by curator [GTRD, HTRI, ReMap, TRRUST]; PMID 29126285, 21437359, 27924024, 9851700, 29087512, 22900683 and 1 more
- PLAU: chromatin immunoprecipitation assay, electrophoretic mobility shift assay, inferred by curator [GTRD, HTRI, ReMap, TRED, TRRUST]; PMID 29126285, 29087512, 27924024, 17202159, 10361124, 22900683
- PLAUR: chromatin immunoprecipitation assay, electrophoretic mobility shift assay, inferred by curator [GTRD, HTRI, TRED, TRRD_via_DoRothEA, TRRUST]; PMID 17317820, 11752324, 16261846, 11234878, 27924024, 14660675 and 3 more
- PNOC: chromatin immunoprecipitation assay, electrophoretic mobility shift assay, inferred by curator [GTRD, HTRI, TRED, TRRUST]; PMID 12062800, 27924024, 17202159, 29087512, 22900683
- POLA1: chromatin immunoprecipitation assay, inferred by curator [GTRD, ReMap, TFactS_via_DoRothea]; PMID 22761861, 29126285, 27924024, 11004506
- POLB: chromatin immunoprecipitation assay, inferred by curator [GTRD, ReMap, TRED]; PMID 29126285, 27924024, 17202159
- POLD1: chromatin immunoprecipitation assay, inferred by curator [GTRD, ReMap, TRRUST]; PMID 11375983, 29087512, 29126285, 27924024
- POLD2: chromatin immunoprecipitation assay, inferred by curator [GTRD, TRRUST]; PMID 29087512, 10978529, 27924024
- POLE2: chromatin immunoprecipitation assay, inferred by curator [GTRD, ReMap, TRRUST]; PMID 27924024, 29087512, 29126285, 11433027
- POLG2: chromatin immunoprecipitation assay, inferred by curator [GTRD, ReMap, TRED]; PMID 29126285, 27924024, 17202159
- PON1: chromatin immunoprecipitation assay, inferred by curator [GTRD, TRRUST]; PMID 29087512, 27924024, 15380450
- POR: chromatin immunoprecipitation assay, inferred by curator [GTRD, ReMap, TRRUST]; PMID 29126285, 10864447, 8660656, 21900384, 27924024, 29087512
- POU5F1 (POU class 5 homeobox 1): chromatin immunoprecipitation assay, inferred by curator [GTRD, ReMap, TRED]; PMID 29126285, 27924024, 17202159
- PPL: chromatin immunoprecipitation assay, inferred by curator [GTRD, TRRUST]; PMID 19583808, 29087512, 27924024
- PPP2R2B: chromatin immunoprecipitation assay, inferred by curator [GTRD, TRRUST]; PMID 29087512, 27924024, 20533062
- PRKCA: chromatin immunoprecipitation assay, inferred by curator [GTRD, ReMap, TRED]; PMID 29126285, 27924024, 17202159
- PRKCE: chromatin immunoprecipitation assay, inferred by curator [GTRD, IntAct_via_DoRothEA, ReMap, TRRUST]; PMID 24825907, 29126285, 24234451, 27924024, 29087512
- PRKRA (protein activator of interferon induced protein kinase EIF2AK2): chromatin immunoprecipitation assay, inferred by curator [GTRD, IntAct_via_DoRothEA, ReMap]; PMID 16339759, 29126285, 27924024, 24234451
- PRM1: chromatin immunoprecipitation assay, inferred by curator [GTRD, TRRUST]; PMID 18721868, 29087512, 27924024
- PRNP: chromatin immunoprecipitation assay, inferred by curator [GTRD, ReMap, TRRUST]; PMID 29126285, 27924024, 29087512, 18990686, 23131565
- PROC: chromatin immunoprecipitation assay, inferred by curator [GTRD, ORegAnno, ReMap, TRRD_via_DoRothEA]; PMID 29126285, 11752324, 26578589, 27924024, 15933209
- PROM1: chromatin immunoprecipitation assay, inferred by curator [GTRD, TRRUST]; PMID 29087512, 27924024, 22945648

Transcription factor: SP1 (Sp1 transcription factor)
